Gene list: PMC4149353-pone.0102909.s007.xlsx-S Nigra PD UP-Unnamed 1
Species: Homo sapiens
Database: Enrichr library Rummagene signatures
Study: PMC4149353
Set type: gene sets mined from supplementary tables of open-access papers
Resource: https://rummagene.com/

Labelled up (163):
SRC, CEBPA, STAT3, NF1, PRKD1, PTK2, NRAS, NR1H3, HNF4A, MAPK1, MAFK, IL6ST, FRAT1, HSP90AA1, TLN1, IGF1R, TP53, CD14, SOX2, HSP90AB3P, TPTEP2-CSNK1E, ITGAV, WNT7A, EGR2, GRB10,
JUN, ITGB1, HRAS, BCL3, RASA2, LRP5, RELA, PLCG2, CDH1, IL6R, ITGA2, PPP3R2, CSNK1A1, TIRAP, IRF7, RXRA, CHUK, IFNGR2, EP300, IL2RG, EPHA7, NFKBIA, RGL2, ALPL, MAP3K1,
HSF1, HDAC1, CSNK1E, CRKL, SOCS3, ITGA6, CDC42, RIPK3, TGFBR2, CCND1, PPP3CB, HSP90AB1, CHEK1, VTN, RGL1, IRAK2, SOS1, HSPA4, DAXX, TSC22D3, PPARD, SUMO1, HIF1A, QKI, STUB1,
YWHAZ, TRAP1, FES, PRKCA, DNAJB1, GRB2, PTX3, YWHAE, L1CAM, IFNGR1, IRAK1, APOD, CD80, LAMP2, NFKBIE, ARRB1, TYK2, CDK2, GSK3B, NFKBIB, HDAC2, ITGB3, ABL1, SRGAP3, ATF3,
TNFRSF17, RALA, TNFSF11, MBP, CTBP1, NR3C1, TNFRSF11A, PIK3R1, CSNK1D, PPARG, TNFRSF4, MAP3K3, JAK1, CXCR4, CCND2, RAC1, ITGA5, RASGRP1, PLCE1, HSP90B2P, RALBP1, DNAJB6, ZAP70, SP1, GJB1,
PRKCE, PTPN1, SIRT2, STAT5A, PPP3R1, NR3C2, CTNNB1, SMAD4, PPP3CA, SOS2, MAPK3, IKBKB, MMP2, HSPA8, ITGA8, CEBPB, RASGRF1, CCND3, PLCB2, HSP90AA4P, IL17RA, HDAC3, SPP1, LIFR, ILK,
RASGRP3, HSP90B1, RRAS, PARP1, TNFRSF13B, MRAS, INS, AKT1, EFNB2, GATA2, PPARA, PPP3CC, KRAS
